Organism: Rattus norvegicus
Source: Reactome, Enrichment Map gene sets
Note: members projected from human orthologs

Genes (3):
- Dpm1 (dolichyl-phosphate mannosyltransferase subunit 1, catalytic)
- Dpm2 (dolichyl-phosphate mannosyltransferase subunit 2, regulatory)
- Dpm3 (dolichyl-phosphate mannosyltransferase subunit 3, regulatory)

Pathway: Synthesis of dolichyl-phosphate mannose
Identifier: 10184499
